4,5,6,7-Tetrahydro-1H-indazole-3-carboxylic acid
Homo sapiens, DSigDB

Evidence: PubChem bioassay activity

Targets (3):
- BAZ2B (bromodomain adjacent to zinc finger domain 2B): Potency 56.2341 uM
- CYP2C9 (cytochrome P450 family 2 subfamily C member 9)
- DRD2 (dopamine receptor D2)
